G-protein gamma-subunit binding
Saccharomyces cerevisiae S288C, Gene Ontology annotations

Binding to a G-protein gamma subunit.

Identifier: GO:0031682
Synonyms: G-gamma protein subunit binding
Parent terms: is a protein binding
Aspect: molecular function
Evidence codes: IPI physical interaction

Genes annotated directly (1):
- STE4 (G protein subunit beta): enables, IPI with STE18 (has input STE18) PMID:8417317; IPI with STE18 (has input STE18) PMID:8649369
